GO term: release from viral latency
Species: Sus scrofa
Database: Gene Ontology annotations
Description: The process by which a virus begins to replicate following a latency replication decision (switch).
Identifier: GO:0019046
Parent terms: is a viral process; part of latent virus replication
Aspect: biological process
Evidence codes: IEA electronic annotation

Genes annotated directly (1):
- JUN (Jun proto-oncogene, AP-1 transcription factor subunit): involved in, IEA
